Set: inferior frontal gyrus, triangular part, right
Species: Homo sapiens
Database: Harmonizome dataset Allen Brain Atlas Adult Human Brain Tissue Gene Expression Profiles
Set type: tissue
Association: gene-tissue associations by differential expression of gene across tissues
Measurement: gene expression by microarray

High expression (472):
LBX1 P2RY6 VWA5B2 CDC42EP5 WDR24 S100A9 TMEM115 EGFL7 GJD4 RCOR2 CYP1A1 PNPLA7 NAA80 BCKDK MMP23A MTCP1 MCOLN1 POLRMT C19orf73 GMPPA THTPA ENDOV ANGPTL8 DES CCDC9
GTPBP6 SKIC2 GPR20 ASPM AP2S1 LOC100289143 NAA10 GPN2 CYP3A4 SCYL1 TPGS1 CCDC124 PNPLA6 TECPR1 SLC10A2 HNF4A CHMP2A LMF1 TIMM29 ESS2 SAPCD2 NAA11 FZR1 SGTA SARS2
TMED1 RNF123 MYO5BP2 TMEM53 GPS2 MON1A FTH1P14 RABIF USE1 ANTKMT COASY FAM50A ARHGDIG ERCC1 SUV39H1 VPS37B LOC653602 LOC339352 STK16 EXOSC4 FAM110C HGS EXOSC1 GOLGA5 FIBP
TIMM17B RHCG NKD2 FGF22 NPM3 TNNT3 COMMD4 NIT1 PPP5C OSTN URM1 HFE PF4 LINC00663 FLAD1 IGSF8 HAGHL MAD1L1 OCEL1 NDUFA13 FXYD7 HDDC3 BACC1 M1AP TOMM6
USP20 NTHL1 TBC1D7 THAP3 TRAPPC5 MAP2K2 GPR153 CRELD1 BSG LOC100130811 VPS25 KRT83 UMODL1-AS1 ANKRD9 P2RX6P MFSD12 ZBTB17 LAGE3 FAM3A HSFX1 TNNT2 ZNF358 RRP1 ZBTB24 CLPB
GNB1L PXMP4 MGC16025 DUX4L15 DGCR6L SOWAHB FBXW9 ODAM THOP1 TSR3 EXT1 ACOT8 TPK1 CHMP6 MTX1 CENPBD2P MFGE8 BOLA1 LRP3 MRPL14 SH3GLB2 SDK1 MPV17L2 COPE SHISA4
NAXE PMPCA ITPA MCRIP1 TMEM223 TMEM184B SLC33A2 AVPI1 PSMC1 KRT1 LOC388955 TRAPPC1 NBAS MED15 LOC100129831 AMHR2 OSBPL7 C19orf48P BAD AMOTL2 LOC727916 APEH UCN DDX51 NDUFV1
BORCS8-MEF2B FSD1 ZNF628 PHKG2 ARHGAP30 MRPL54 NDUFA11 RPS19BP1 NRSN2 CBLN2 LOC148430 SLC39A3 G6PD LONP1 BICD2 KRT86 TMEM160 MPND DNLZ EIF3K PGD PIN1P1 ARL2 KRT17 DDX41
GAMT NRBF2 SLC30A2 PSMB3 TICAM1 SERPINB10 HAMP SPDEF IMP4 RTN2 KRT14 OR10G3 IGFBP2 AIMP2 UBXN6 TRMT1 CRYBB2P1 FCHO1 IQGAP3 VAC14 RPS2 EPN1 FHL3 CTU2 KRT16P2
GRM2 C1QTNF6 ATP5MJ DHX37 DALRD3 NUDT14 GPR137 LYNX1 CAPNS1 SNX11 VPS37C POLR2E BICDL2 MYPOP PNMA8B CRYBB1 FBF1 JAG2 LRCOL1 ABCG5 TNFRSF4 ABHD8 TRMT10C ASB6 B3GAT3
HSF1 CDCA5 ADORA2A-AS1 ZC3H12D TEX47 SMARCC2 DHX30 CTU1 UBL4A AARS1 NUDT22 DTL SLC36A3 MPV17 TANGO6 WDR74 TSLIG3C CSPG4P2Y ACOT2 SHKBP1 NADK PPP1R15A SYP PRADC1 CRSP8P
LSM10 DGCR6 INF2 RSPO1 ALPL RPUSD1 CIB1 WDR86-AS1 MOB2 PRR5-ARHGAP8 MYCNOS ABHD17AP3 BLZF1 FAHD2A EIF6 EXOSC5 OR2A5 UBL7 MRPL28 SLC67A1 GNG3 KCNA2 UBE2S CCM2 OR13C4
RGP1 TNFSF13B CUL1 NLE1 SF3B5 DCTN2 EEF1A2 COQ7 MAPK11 ABCB8 OTUB1 LHPP LOC200726 CIDECP1 NCKIPSD CHRM1 LGI4 CLN6 MOCS3 ATP5PF ANAPC2 BIN3 STAP2 C9orf153 DENND6B
CHPF NR1H2 GMPPB MRPL36 EXD3 R3HCC1 NR1H3 KATNB1 GAST LINC00470 DOK2 LOC440792 TAT FBXW5 FGF18 EOLA1 DBNL TSPAN17 UTS2R SSH2 MEDAG HCCS CYP2F1 SPPL2B BAIAP2L2
LCN15 PWP2 MAP4K2 SIRPB1 MRPS34 AURKAIP1 F8A1 ANAPC15 CRYBG2 SAMD1 ZNF787 CCDC51 PIGQ FAHD2B SPATA31C1 GOSR2 NDUFS8 KCNK13 KCNH5 C1orf159 BIRC7 BBLN USF1 OR4K1 ZNF7
PGAM1 ROBO3 GFUS SMIM1 GGCX TMEM219 CCL4 ALDH3A1 ARHGAP33 SYT13 NQO2 LOC100130264 PPIAP31 NUDT2 KY WDR83OS PLA2G6 AKR1A1 POTEKP PRKAR1B TUBA1A LINC02907 LRFN3 MRPL38 HAX1
LOC338667 FKBPL RTN4R ANAPC11 RUSC2 PLD3 CA5BP1 TM7SF2 PCYT2 COG8 UROD OR2V2 MDP1 MBD1 INCENP FBXL15 CERS4 ADGRA1 MVD ASL GRK6 LINC01521 DNAH1 TMEM38A GPX4
FASTKD4 TIRAP ATP6V0C BCKDHA CDK10 MRPL24 PPOX NAT14 THY1 RNPEPL1 PPP1CA ATP8B1 TUBA4A FTCD TESK1 PDE6H SOBP FRMPD2 HMOX2 LZTR1 ARMC6 MRPL40 UQCRC1 GJB5 HS1BP3
CIDEC IFTAP TP53I13 GNB1 ZNF48 TEX264 PGAM5 AFG1L NUDT18 OR4P4 DAPK3 AP2A1 SPPL3 GLIS3-AS1 LOC642661 EIF3G DMAP1 RAB33A TOMM5 PNMA6A IPO13 CRIP2

Low expression (939):
TRIM61, ACBD3, LAPTM4A, MGC45800, NR6A1, PIGN, SHQ1, RNF212, CDKN2AIP, VAX2, TRAM1, AKNA, THAP5, EIF3H, TOP1P2, PLK4, SNIP1, ACOT12, OSBPL11, OR8S1, LOC100507530, ATXN7, SINHCAF, CCNT2, PPP6R3,
RAB27A, SGO2, BMPR1A, CENPL, RIOK2, CD93, MCCC2, TASOR2, AQR, WDR89, ASF1A, CSGALNACT2, DNASE1, SHCBP1, PCMTD2, PCMTD1, HBS1L, HLTF, SLC30A6, RTL9, LOC401777, C17orf67, SLC22A5, HAND1, ZNF799,
PHC1, M6PR, SFRP4, F11R, ALKBH5, LOC728673, PGGT1B, FIGNL1, LRRC37A6P, ZNF284, SLC10A5, RWDD4, AIM2, TIGD7, THRAP3, PLIN1, MTHFSD, NEK9, PBRM1, AQP4-AS1, PLEKHA7, LOC100131510, CD2AP, TNF, OR2T34,
SGMS2, PRCD, CCNK, SRSF3, SPANXA2-OT1, ASAH1, CTAGE10P, ANKRD20A7P, PCDHA9, DRC3, SNX5, THUMPD1, FAM91A1, NEBL, SAMD3, GABPB1, DERL1, UTP15, OR6Q1, C10orf67, ADAMDEC1, ZBTB2, LMNB2, ZNF678, DDC,
NEUROG2, NAP1L1, LGR4, KRT10-AS1, FLJ37201, KCNRG, ERC1, LOC341378, ZNF273, STKLD1, LIG3, SPMIP4, IFNAR2, ITM2B, SOCS6, NOD2, CCDC40, HCG27, WFDC21P, HNRNPK, SCGB1C1, PDIA3P1, LOX, ANP32E, SENP6,
HIF1A, GPX7, ZNF676, IFT74, SLC2A3, NUTM2F, ATP6V0E2-AS1, ELMOD2, TEKT3, PPP4R1, XIRP1, FLYWCH2, SLC24A5, C6orf141, SMARCAD1, EIF4BP3, LOC157562, CHST11, ZNF582, GOLGA4, ADGRF1, ASPN, TCAM1P, NOM1, CCNJ,
ARFGAP2, KLHDC10, FOXJ1, UNG, LRPPRC, ZNF596, FLJ21408, SFPQ, RUFY3, TAS2R45, NTF4, CCDC174, CILP, PCDHA13, SBSN, H6PD, CCR7, GLO1, TBC1D2B, CENPC, C3orf38, C3orf62, IFT20, ACP6, TTR,
ASPH, OR2M2, TRIM67, CCDC196, SFXN1, SLC25A30, CAPN8, LHFPL6, NUDT12, WDR5B, AFDN-DT, CTSG, CEP170, KL, PPP1R8, CDKN1A, GEN1, NOX5, TNRC6A, TRABD2B, EPPK1, PNPLA5, KCNE3, EIF4G2, SSB,
RBM12B, POU2F1, SYCE2, SRP72, SMCHD1, GLYAT, SUGT1P1, SMNDC1, TARP, CMTM2, GOLGA8EP, ZFP30, PCNX4, ZNF160, MATN2, BEND7, LIG4, LOXL3, ADIPOR1, OR1K1, CUL5, KRIT1, DENND2C, PSMD5, GPR19,
CNOT4, LOC732272, SFTPA1, DNAJC9, STMP1, PRDM13, SMCR8, LCA5L, CCDC126, LOC554207, SSR1, BTN2A1, DCAF1, SPAG1, MTRES1, GPATCH2L, UGDH, CD209, GORASP2, HEATR5B, TXLNG, GXYLT1, HTATSF1, BIRC2, IFT56,
ZFP90, ZCCHC7, ZBTB43, PCDHGB8P, STAG1, RWDD3, PFDN2, EIF3M, EIF4EBP2, MARCHF7, ACP1, IDH1, EIF2S3, MIR4453HG, SRSF6, EDEM3, VAMP4, RNF20, AFDN, IL36A, ZNF296, INTS2, LARP7, NXF2, TCAIM,
UBR5, CCNA2, PAPOLB, EIF2AK3, HSPB9, CCDC88C, MICAL2, RXFP4, UCA1, SRSF11, CFAP126, NR1I3, KLB, MTMR3, LINC00552, SLC16A4, ZNF438, STEEP1, TMEM31, APPL2, GPR85, ULK4P3, SOCS4, XRRA1, TOMM20L,
WDR33, ECHDC2, LMO7DN, DNAAF8, CCDC7, CHD1, MAPK6, MLLT3, RBM7, NAP1L6P, HERC3, GPC3, ZNF66, PHF5A, FAM167A, LOC442517, SRP9, LINC02078, RASSF9, ACCSL, STX11, ZNF274, PLPP6, ZDHHC15, ZNF99,
TFCP2L1, ZNF92, ZNF840P, OTP, PTBP1, PRRC2C, RNFT1, NKAPD1, LOC643441, ZNF208, USP8, ZNF705A, C15orf40, PATJ, MPLKIP, LINC00615, SRY, PRMT3, ZDHHC6, ACAP2, FSD2, USP3, MCU, HEY1, SOAT1,
POC5, LOC646999, CSDE1, GPR148, ZNF43, LOC389705, HNRNPH1, IL20RB, WEE1, MGC70870, ACE, STRN3, KANSL1, AIDA, ROPN1B, CCL25, SREK1, SP140L, RIOK1, PM20D2, CYP2C8, C5orf22, LOC100132249, ZNG1A, UFM1,
TRIM72, A2ML1, ARHGAP5, ZNF701, TTK, GATD3, TMED7, NSUN7, MTERF1, ELK3, CCDC81, SIPA1L3, BORA, LINC02249, PODN, FBXL22, USP17L8, STYX, DIS3, ZNF804A, ZNF595, ZNF114, SMOX, RAG1, ZNF22,
PCGF2, ZNF714, ZNF625, MIA, GNRHR, TASOR, RIMKLB, IRX5, C5orf15, PITX2, TUBB2B, OR2T12, DNAH9, TTLL10, PLA2G10, LOC729839, LCK, MAJIN, KCNJ5-AS1, CATSPERE, NUCB2, TUG1, ITGAV, LOC730110, CLDN22,
LOC646050, SEC23IP, TSNARE1, SRSF10, SUCO, PRIM2, NHLH1, BCKDHB, TSPAN12, JUND, GNRH1, SMIM11, TLR10, SPINT3, FBXO15, BRD7P3, ASB12, ZNF224, ZBTB49, KLHL13, CYP4F11, CLEC2B, ZNF260, CATSPERT, TOGARAM2,
GALNT3, RHPN2, FLJ45248, LOC389842, KCNJ1, AGPS, CATSPER3, ZFP37, DISP1, RALGPS2, ZNF738, SNHG14, B3GALT5-AS1, DSTYK, KRTAP4-2, IGDCC4, ERI1, NOP14, LOC644135, HPD, ZNF334, C15orf62, GTF3C4, ANTXR1, RIPK3,
ZNF117, TRAPPC3L, RBM25, ZNF880, ST13, SLC25A3, ADPGK, PTCH1, TPT1, ZNF56P, AVP, COX20, YIPF7, DENND1B, CEP112, TIMM21, TK2, PIPOX, ERLIN2, DARS2, PI4K2B, ZNF257, LOC642929, SPINK8, NBEAL2,
NCBP1, APAF1, ZNF35, NEB, VEGFC, POTED, LOC441455, HTR1D, BAG2, GOLGA8J, TDRD5, CELA3A, CBR4, LINC01114, PDXDC1, MRPL35, HNRNPKP3, LOC100131471, ZNF100, FAM24B, HAUS3, FKBP14, NANOGP1, TAS2R4, C1QTNF3,
BEND3P3, SNRPF, DNAJC24, MARVELD1, LETM2, CD36, HAUS1, ADAM12, RPP38, TRIB1, EGFL8, CALR, E2F7, RBM4B, ZNF530, ARID4B, CFAP43, MTMR11, IQGAP2, IL6, ZNF675, COMMD6, BCL9, DHX40, USH1G,
UBE2Q2, PCDHGB7, CDK11B, POGLUT1, COQ10B, ZBTB33, ATP4B, LOC100289026, DYNLT5, CXCR2P1, TNKS, SLC9D1, ZAR1, SCML2, IRF8, CCL19, NPAT, NUDT19, ZNF492, PTPN12, OR2T1, TOR1AIP2, HNRNPU, FAM199X, NPAS4,
RSU1, DNAJB11, CCDC169, INPP5B, MLLT1, CCL16, CPE, TTC16, DPY19L3, OR13C5, IL17A, NOD1, LINC02693, TMA16, PHKA1, RBL2, ZNF726, SNX33, ZNF85, SWT1, SLAIN2, HLCS, NUCKS1, AIRIM, CAPN15,
ZNF766, ZNF254, OR6N1, ZNF510, SCML1, DNTTIP2, SLC22A1, NEK1, REV3L, CFAP300, EEF1A1P12, GABRR3, CAMKMT, COL6A5, SNAPC1, THOC2, SGPP2, NSA2, PTCD3, IBSP, ALOX15, XPO4, CROCCP3, KIAA1549, SCGB1D1,
PRELID3B, CEACAM22P, PIAS2, SPDYE2, MATR3, SOX7, TARS1, GAB3, BUB3, MKLN1, OR1E2, KRTAP5-2, DNAI3, LRRC30, MYF6, PHF21A, HAUS6, TIMCC, TSBP1, COPB1, LOC284825, CISH, SMCO4, HNRNPA1L2, BARX2,
ZNF320, IGF2R, PTF1A, TAF1B, PSMA3-AS1, SLFN11, CERT1, ZNF75A, ADGRD1, RNF139, PPIG, ZNF197, CASTOR1, PPP1CC, PBLD, ARHGAP36, DFFB, KBTBD6, NEDD1, ZNF319, WASHC2C, C5AR1, ZNF732, PSMC5, FBXO42,
PTAR1, BANK1, HFM1, HDDC2, MED23, ARHGAP11B, WDR43, MDM2, RAP1B, SLC31A1, HMGB1P16, GCNT2, NLRP6, PHC3, RPLP1, TIGD1, ZNF490, PDCD6IPP2, HCRTR2, CCPG1, CAAP1, SNAP23, SYF2, TAF3, KLF14,
KRTAP11-1, CHI3L2, PDCL, INTS6, FAM9B, ARRDC3, NOL8, SUGT1, PNPO, ARB2A, KRABD4, ZNF493, ZNF578, TFAMP1, RNF183, HMGB3P24, GOLPH3, ARL13B, DCLRE1B, LOC100132306, PTPN21, LMBR1, PON3, KLHL1, TMEM245,
RPEL1, LACTB, SERBP1, ST13P2, GATAD2A, ZNF665, NAA15, APLP2, IL6ST, CREBL2, DR1, PAPOLA, NOL7, SLC38A8, KIAA0586, KDM1B, ARF4, BCL2A1, B4GALT1, MICB, TMEM272, DNA2, WBP11P1, ASB10, SNX16,
CNNM2, ZNF728, XPOT, DDX52, KIF20B, DYTN, AFF4, TMCO1, ZNF282, LYAR, PKN2, WBP4, TTPA, TUBB1, TMPRSS2, PHF6, ZIC2, EPS8, MRPS35, ODR4, SHBG, RSPH4A, ARL5A, FAM181B, TMEM255A,
BTN2A2, OSBPL2, C1QTNF9B, ARNT, KRT4, PHACTR2, CSNK1A1L, RPL34, SMIM14, NGFR, HLA-G, ANKEF1, LOC100287049, U2SURP, SPATA1, ESCO1, AURKC, CRY1, XKR8, SON, SUPT20HL1, KMT2C, CFC1, TOP1P1, MAPT-AS1,
LCE2A, CTRB1, USP53, HOXB2, GATA6, WFS1, SUMO4, SEC31A, SUPT16H, CMTM6, PCDHGA1, IL4I1, SENP7, SLC35F5, CDADC1, SCAF4, AK9, CLCC1, F2RL1, OR52E8, CEP120, KIR2DL4, ZNF431, SLC51B, ZNF962P,
NXF5, LOC401131, LUM, BCLAF3, DCAF13P3, BMS1P1, PABIR3, PLEKHM1, RPGRIP1, EML4, ANGPT2, CLASP1, ZNF730, TEX15, DNMBP, MMP24, CMTR2, FAIM, G3BP1, VCAN, TFE3, MTERF2, FAM135A, SHE, CEPT1,
NUP153, WBP1L, ZNF221, CRNKL1, SYCP3, PHIP, BET1, KRTAP4-11, SAXO2, CCL18, POLR1F, SNX2, TRIM8, PACSIN2, PYROXD1, HBP1, TIGD6, MMEL1, LRCH3, VEGFA, ZMYM6, CDPF1, KRT32, CHRNA1, ZNF556,
UBXN4, CFAP91, BPGM, ADPRH, NUDT21, SFXN2, MGARP, UNC119B, YBX1, ZNF649, ZNF674, PSIP1, NKAPL, CPS1, MCL1, MGA, ZNF311, ZNF440, USP44, DCDC1, HSPA5, CFAP47, FNDC3A, EPB41L4A-AS2, HERC2P4,
DNAAF5, NCAPG2, SNAPC3, HOXA7, ZNHIT6, ZC3H12C, LOC647030, RALGAPA1, SMG1, OR6V1, ATP5PB, USP49, USP47, CTAGE9, BTNL8, VASH2, PEAR1, TTC1, ATPSCKMT, LIN7C, XIRP2, HECTD1, DNAJC28, FBXO8, CBLB,
TMEM217, ZNF69, CD46, CCDC170, ZNRF2P1, S100A8, SLC6A15, SLC2A3P1, PRRC1, NAA25, THSD7A, LXN, ZNF138, FLVCR1
